Organism: Homo sapiens
Source: miEAA, miRTarBase mature

microRNAs (26):
- hsa-miR-1257
- hsa-miR-154-3p
- hsa-miR-15b-3p
- hsa-miR-26b-5p
- hsa-miR-31-5p
- hsa-miR-340-5p
- hsa-miR-342-5p
- hsa-miR-34a-5p
- hsa-miR-365a-3p
- hsa-miR-423-3p
- hsa-miR-4427
- hsa-miR-4724-5p
- hsa-miR-487a-3p
- hsa-miR-5197-5p
- hsa-miR-545-5p
- hsa-miR-548ag
- hsa-miR-548ai
- hsa-miR-548az-5p
- hsa-miR-548ba
- hsa-miR-548n
- hsa-miR-548t-5p
- hsa-miR-551b-3p
- hsa-miR-570-5p
- hsa-miR-6507-3p
- hsa-miR-6809-5p
- hsa-miR-7852-3p

microRNA set: MCMBP
